Organism: Mus musculus
Source: miEAA, miRWalk Pathways mature

microRNAs (47):
- mmu-miR-150-5p
- mmu-miR-541-5p
- mmu-miR-204-5p
- mmu-miR-7b-5p
- mmu-miR-132-3p
- mmu-miR-31-5p
- mmu-miR-210-3p
- mmu-miR-34a-5p
- mmu-miR-190a-5p
- mmu-miR-149-5p
- mmu-miR-17-5p
- mmu-miR-29c-3p
- mmu-miR-451a
- mmu-miR-184-3p
- mmu-miR-362-5p
- mmu-miR-298-5p
- mmu-miR-136-5p
- mmu-miR-24-3p
- mmu-miR-16-5p
- mmu-mir-132
- mmu-miR-195a-5p
- mmu-miR-135a-5p
- mmu-miR-194-5p
- mmu-miR-9-5p
- mmu-miR-340-5p
- mmu-miR-20a-5p
- mmu-miR-320-3p
- mmu-miR-19b-3p
- mmu-miR-200a-3p
- mmu-miR-124-3p
- mmu-miR-181a-5p
- mmu-miR-15a-5p
- mmu-miR-324-3p
- mmu-miR-301b-3p
- mmu-miR-1a-3p
- mmu-miR-297a-5p
- mmu-miR-425-5p
- mmu-miR-146a-5p
- mmu-miR-206-3p
- mmu-miR-29b-3p
- mmu-miR-328-3p
- mmu-miR-26b-5p
- mmu-miR-34b-5p
- mmu-miR-26a-5p
- mmu-miR-212-3p
- mmu-let-7b-5p
- mmu-miR-758-3p

microRNA set: P00004 Alzheimer disease presenilin pathway
